central sleep apnea
Rattus norvegicus, Rat Genome Database disease ontology annotations

A sleep apnea that is characterized by a malfunction of the basic neurological controls for breathing rate and the failure to give the signal to inhale, causing the individual to miss one or more cycles of breathing.

Identifier: DOID:9220
Synonyms: central alveolar hypoventilation; central alveolar hypoventilations; Central Alveolar Hypoventilation Syndrome; Central Apnea; central apneas; Central Sleep Apneas
Parent terms: is a sleep apnea
Child terms with annotated genes: congenital central hypoventilation syndrome (8)
Evidence codes: IMP mutant phenotype; ISO sequence orthology

Genes annotated directly (25):
- Megf10 (multiple EGF-like domains 10): ISO from ClinVar PMID:25741868
- Slc35a2 (solute carrier family 35 member A2): ISO from ClinVar PMID:25741868
- Tacr1 (tachykinin receptor 1): IMP PMID:18420958
- Arhgef9 (Cdc42 guanine nucleotide exchange factor 9): ISO from ClinVar PMID:28492532
- Mettl23 (methyltransferase 23, arginine): ISO from ClinVar PMID:25741868
- Actb (actin, beta): ISO from ClinVar PMID:25741868
- Nalcn (sodium leak channel, non-selective): ISO from ClinVar PMID:25741868
- Las1l (LAS1-like, ribosome biogenesis factor): ISO from ClinVar
- Mtor (mechanistic target of rapamycin kinase): ISO from ClinVar PMID:27279227
- Unc80 (unc-80 subunit of NALCN channel complex): ISO from ClinVar
- Surf1 (SURF1, cytochrome c oxidase assembly factor): ISO from ClinVar PMID:28492532
- Aff3 (ALF transcription elongation factor 3): ISO from ClinVar PMID:25741868
- Qrich1 (glutamine-rich 1): ISO from ClinVar PMID:25741868
- Nos3 (nitric oxide synthase 3): ISO PMID:16806535
- Eif5a (eukaryotic translation initiation factor 5A): ISO from ClinVar
- Cox20 (cytochrome c oxidase assembly factor COX20): ISO from ClinVar PMID:25741868
- Mecp2 (methyl CpG binding protein 2): ISO from ClinVar PMID:32581362
- Ino80 (INO80 complex ATPase subunit): ISO from ClinVar PMID:25741868
- Spop (speckle type BTB/POZ protein): ISO from ClinVar PMID:25741868
- F11 (coagulation factor XI): ISO from ClinVar PMID:15026311
- Tbcd (tubulin folding cofactor D): ISO from ClinVar PMID:25741868
- Magel2 (MAGE family member L2): ISO from ClinVar PMID:25473036
- mt-Nd5 (NADH dehydrogenase 5, mitochondrial): ISO from ClinVar PMID:18977334
- Phip (PHIP subunit of CUL4-Ring ligase complex): ISO from ClinVar PMID:25741868
- Tac1 (tachykinin, precursor 1): IMP PMID:18420958

Further genes annotated to more specific terms (8):
- Bdnf (brain-derived neurotrophic factor)
- Edn3 (endothelin 3)
- Gdnf (glial cell derived neurotrophic factor)
- Lbx1 (ladybird homeobox 1)
- Myo1h (myosin IH)
- Phox2b (paired-like homeobox 2b)
- Ret (ret proto-oncogene)
- Tlx3 (T-cell leukemia, homeobox 3)
